Organism: Homo sapiens
Source: Probes & Drugs

Targets (6):
- ADRA1A (adrenoceptor alpha 1A): cellular pActivity 4.63
- AR (androgen receptor): biochemical pActivity 4.99
- CHRM1 (cholinergic receptor muscarinic 1): cellular pActivity 4.88
- GAA (alpha glucosidase): biochemical pActivity 5.3
- PGR (progesterone receptor): biochemical pActivity 5.11
- TBXA2R (thromboxane A2 receptor): cellular pActivity 4.73

Compound: HALOMETASONE
